Disease: hereditary spastic paraplegia 3A
Species: Danio rerio
Database: Alliance of Genome Resources disease annotations
Description: A hereditary spastic paraplegia that is characterized by lower limb weakness and spasticity that is generally non-progressive or extremely slow and has material basis in mutation in the ATL1 gene on chromosome 14q22.
Identifier: DOID:0110791
Synonyms: autosomal dominant familial spastic paraplegia 1; autosomal dominant spastic paraplegia 3; autosomal dominant spastic paraplegia type 3; FSP1; spastic paraplegia 3; spastic paraplegia 3A
Parent terms: is a autosomal dominant disease; is a hereditary spastic paraplegia
Evidence codes: IEA electronic annotation

Associated genes (4):
- atl2 (atlastin GTPase 2): implicated via orthology, IEA based on atl (Dme)
- zgc:158270 (zgc:158270): implicated via orthology, IEA based on atl (Dme)
- atl3 (atlastin 3): implicated via orthology, IEA based on atl (Dme)
- atl1 (atlastin GTPase 1): implicated via orthology, IEA based on ATL1 (Hsa)
